Liph
Mus musculus, miEAA, miRTarBase mature

microRNAs (4):
mmu-miR-196a-5p mmu-miR-196b-5p mmu-miR-669c-5p mmu-miR-669o-5p
